Organism: Saccharomyces cerevisiae S288C
Source: Saccharomyces Genome Database phenotype annotations

Genes whose perturbation gives this phenotype (2):
- ICT1 (lysophosphatidic acid acyltransferase ICT1): overexpression, classical genetics PMID:18252723
- PDR1 (drug-responsive transcription factor PDR1): gain of function, classical genetics PMID:18469127

Phenotype: resistance to chemicals: increased (isooctane)
Parent terms: is a resistance to chemicals: increased
